Kinase: CAMKK1 (calcium/calmodulin dependent protein kinase kinase 1)
Species: Homo sapiens
Database: KEA3, The Kinase Library library
Content: substrates predicted from peptide-array kinase motifs

Predicted substrates (801):
AATF, ABCC4, ABCC5, ABI1, ABI2, ABL1, ABT1, ACIN1, ACTB, ACTG1, ACTN1, ACTN2, ADAR, ADARB1, ADCY2, AFDN, AGAP2, AGFG1, AGMO, AHNAK, AIP, AIRE, AKAP12, AKAP9, AKR1B1,
AKR1B10, AKR1B15, AKT1, AKT2, AKT3, AMER1, AMOTL1, AMPD2, ANAPC1, ANAPC5, ANGPTL8, ANKHD1, ANLN, ANXA1, ANXA2, ANXA7, AP1M1, APC, APTX, ARAF, ARF4, ARFGEF1, ARGLU1, ARHGAP18, ARHGAP21,
ARHGAP35, ARHGEF12, ARHGEF17, ARHGEF5, ARMC1, ARPC4, ARPC4-TTLL3, ARVCF, ATF4, ATG2B, ATG4B, ATM, ATN1, ATP11B, ATP11C, ATP2A1, ATP2A2, ATP2A3, ATP5F1A, ATP5F1C, AZI2, BABAM1, BAIAP2L1, BANF1, BANK1,
BAP1, BCAR3, BCR, BDP1, BIN2, BLM, BLTP1, BORA, BRAF, BRCA1, BRSK1, BRSK2, BTF3, BUB1, C2CD5, CA3, CACNA1S, CACTIN, CACYBP, CAD, CADM4, CAMK1, CAMK1D, CAMK2A, CAMK2B,
CAMK2D, CAMK2G, CAMK4, CAMKK1, CAMKK2, CAMSAP2, CAMSAP3, CASKIN2, CASP8AP2, CASP9, CASS4, CAV1, CCDC85C, CCDC86, CCDC88A, CCM2, CCNL1, CD6, CDC25B, CDC42EP4, CDCA2, CDCA5, CDCA8, CDH5, CDK12,
CDK13, CDK16, CDK17, CDK3, CDK5, CDKN1A, CDKN2A, CELSR2, CENPI, CEP55, CFL1, CFL2, CGN, CHAF1B, CHD4, CHEK2, CIC, CINP, CKAP2, CLASP2, CLASRP, CLCN7, CLDN3, CLK3, CNN1,
CNOT12, CNTRL, COG1, COL6A5, COPB1, CORO1A, CPSF7, CREB3L1, CREBBP, CRIM1, CRTC2, CRTC3, CSE1L, CTBP2, CTDSPL2, CTNNB1, CTNND1, CYP2E1, CYP4F3, CYTH3, DAB2IP, DAPP1, DBN1, DCBLD2, DCC,
DENND1A, DENND2B, DENND2D, DES, DIP2A, DIP2B, DLG5, DNM1L, DNMBP, DOCK10, DOCK7, DOK3, DRD2, DSP, DTL, DTNA, DYNC1I1, DYRK2, E2F7, ECE1, ECT2, EDC4, EDNRA, EEF1A1, EEF1A2,
EFNB1, EFNB2, EGFR, EIF2AK2, EIF2AK4, EIF3F, EIF4A1, EIF4A3, EIF4EBP1, EIF4EBP2, EIF4EBP3, ENAH, ENTR1, EPB41L2, EPHA2, EPHA3, EPN1, EPS15L1, EPS8L1, ERBB2, ERBB4, ERBIN, ETS2, ETV3, FAM117A,
FAM117B, FAM91A1, FARP1, FAS, FASN, FBRSL1, FBXO30, FBXO31, FBXO38, FCER1G, FCGR2A, FGA, FGD4, FGD6, FGF2, FLYWCH2, FMNL2, FNBP1L, FOXC2, FOXJ2, FOXJ3, FOXL2, FOXM1, FRK, FRMD4A,
FRMD4B, FUBP1, FXYD1, FYB1, FYRD1, GAK, GAPDH, GATAD2A, GDAP2, GDI2, GIGYF2, GIPC1, GIT2, GLCCI1, GLI2, GLYR1, GNMT, GOLGA2, GOLGA5, GPATCH8, GPI, GPM6A, GPR37, GPRC5C, GPX1,
GRK4, GSDME, GSTP1, HASPIN, HAUS6, HAUS8, HBS1L, HCN1, HDAC7, HDX, HERC1, HID1, HIPK2, HIRA, HMBOX1, HMGB1, HMGB2, HMGN4, HNRNPK, HNRNPR, HNRNPUL2, HOOK2, HRAS, HS1BP3, HSP90AA1,
HSP90AB1, HSP90B1, HSPA1A, HSPA1B, HSPA1L, HSPA5, HUWE1, IFI16, IFNAR1, IGF1R, ILF2, IMMT, INCENP, INF2, INPPL1, INSIG1, INSR, IPO5, IRAK1, IRS2, ITGB4, ITK, ITPRID2, ITSN2, JARID2,
JPH1, JPH2, JUNB, JUP, KAT2A, KCNAB2, KCNE1, KCNQ1, KEAP1, KIAA1671, KIF14, KIF22, KIF23, KIF2C, KIF4A, KIRREL1, KLC3, KLF5, KLHL36, KMT2A, KPNA6, KRT18, LARP1, LARP7, LDHA,
LETM1, LGALS4, LIMCH1, LMNA, LMO7, LPIN2, LRBA, LRFN1, LRRFIP1, LRRK2, LSM14A, LTB4R, LUC7L2, LUZP1, LYSMD2, LYST, MAD1L1, MAGED2, MAMLD1, MAP1A, MAP3K3, MAP3K4, MAP3K5, MAP4K2, MAPK15,
MAPRE2, MAPT, MARK2, MASTL, MATR3, MBOAT1, MCM10, MCM2, MDH1, MDM4, MDN1, MECP2, MED1, MELK, MEPCE, MIA3, MICALL1, MIDEAS, MIEF1, MINK1, MIS18BP1, MISP, MKI67, MORC3, MOSPD2,
MRE11, MSL3, MTMR6, MUC1, MYBBP1A, MYBPC2, MYBPH, MYCBP2, MYH1, MYH13, MYH2, MYH3, MYH4, MYH6, MYH7, MYH8, MYH9, MYL2, MYL3, MYL6, MYO18A, MYO1E, MYO1G, MYO3A, MYO7B,
MYO9B, MYOM1, NANOG, NAT10, NAV1, NAV2, NCDN, NCKAP5, NCOA5, NCOR1, NEB, NEBL, NEDD1, NEO1, NF1, NFE2L2, NHERF1, NHSL3, NIPBL, NKTR, NLGN4X, NOLC1, NOP16, NOS1AP, NOTCH1,
NPM1, NPR1, NR0B2, NR1I3, NRAP, NRAS, NSF, NUAK1, NUAK2, NUCB1, NUFIP2, NUMA1, NUP107, OCIAD1, OCLN, ORC1, OSBP2, OSBPL1A, OSBPL3, P2RX1, PA2G4, PACRGL, PACSIN2, PAG1, PAK1,
PAK4, PALM2AKAP2, PARD3, PARK7, PARP10, PARP4, PARVA, PARVB, PASK, PBK, PBRM1, PCBP1, PCBP2, PCIF1, PCM1, PDE3A, PDHA1, PDHA2, PDK1, PDLIM5, PEAR1, PELI2, PELP1, PEX1, PEX16,
PGK1, PGK2, PGM2, PGM2L1, PHB2, PHKG2, PIEZO1, PIK3R1, PIKFYVE, PITPNM2, PKM, PKP1, PKP2, PKP3, PKP4, PLA2G4A, PLCG1, PLCG2, PLEC, PLEK, PLEKHA5, PLEKHA7, PLEKHG1, PLEKHM2, PLPPR4,
PNCK, PNP, POC5, PODXL, POLDIP2, POLR1G, POLR3E, POU2F1, PPAN, PPAN-P2RY11, PPFIA1, PPFIBP2, PPHLN1, PPIP5K1, PPIP5K2, PPM1K, PPP1R12C, PPP1R3E, PPP4R1, PPP6R1, PRAG1, PRKAA1, PRKAA2, PRKD1, PRPF40A,
PRR11, PRRC2B, PRRC2C, PSMD1, PSMD11, PTH1R, PTPN3, PTPRD, PTPRE, PTPRF, PTPRK, PTPRM, PTPRU, PTTG1, PXN, RAB11FIP5, RAB37, RAB38, RAB3A, RAB3B, RAB3C, RAB3D, RAB44, RAB7A, RAB8B,
RAB9A, RAD1, RAD21, RAD23A, RAF1, RAI1, RALY, RANBP2, RAPGEF1, RAPGEF2, RAPH1, RASA1, RASAL3, RAVER1, RB1, RB1CC1, RBM33, RBMX, RBMXL1, REEP2, RELL1, RGL2, RGPD3, RGPD4, RGPD5,
RGPD6, RGPD8, RGS13, RHBDD1, RHBDF1, RICTOR, RIF1, RIN1, RNF169, RNF181, RNF20, ROCK1, ROCK2, RPL18, RPL34, RPL4, RPL6, RPP38, RREB1, SACK1B, SACK1H, SAFB2, SAP130, SATB1, SCAF4,
SCRIB, SCYL1, SEPTIN6, SFRP4, SH3BP5L, SHANK1, SHANK2, SHANK3, SHOC2, SIK1, SIK2, SIK3, SIPA1L1, SIPA1L2, SIPA1L3, SIT1, SLC12A1, SLC12A2, SLC12A3, SLC12A4, SLC12A7, SLC20A2, SLC35G2, SLC3A2, SLC43A2,
SLC4A1, SLC9A1, SLCO4A1, SLTM, SNAP23, SNAP25, SNAPIN, SNRPC, SNW1, SNX11, SOCS6, SORBS3, SOX7, SPAG7, SPECC1, SPEN, SPIRE2, SPP1, SPTAN1, SRGAP2, SRRM1, SRRM2, SRSF10, SRSF2, SRSF8,
SRSF9, SSH2, SSH3, STAT1, STAT2, STK10, STK11, STK26, STK3, STK38L, STK4, STRADA, SUGP2, SURF6, SVIL, SYT6, SYT7, TAF3, TAGLN, TAGLN2, TANC1, TANC2, TAOK1, TAOK2, TAOK3,
TARDBP, TBC1D5, TCF12, TENT5D, TERF1, TICRR, TIRAP, TJAP1, TJP1, TJP2, TKT, TLR6, TMEM123, TMEM181, TMEM201, TMEM217, TMEM245, TNIK, TNKS, TNS1, TOPORS, TOX4, TP53, TP53BP1, TPD52L2,
TPX2, TRA2A, TRA2B, TRAF7, TRIM24, TRIM29, TRIM44, TRIP12, TRPC6, TRPM7, TRPV4, TTC7B, TTF2, TTN, TUBA1A, TUBA1B, TUBA1C, TUBA3C, TUBA3D, TUBA3E, TUBA4A, TUBB, TUBB2A, TUBB2B, TUBB3,
TUBB4A, TUBB4B, TUBB6, TUBB8, TXLNA, TXLNG, UBA1, UBAP2, UBE2C, UBE2O, UBR4, UBXN4, ULK1, UNC5B, URI1, USP36, USP9X, UTP15, UTP25, VAC14, VAMP2, VAMP3, VCL, VDAC2, VIM,
VPS37B, VRK1, VRK3, VTN, WASHC2A, WASHC2C, WDHD1, WDR11, WDR83OS, XRCC4, XRCC6, YBX2, YKT6, ZAP70, ZBTB14, ZBTB20, ZC3H13, ZHX3, ZMYM3, ZMYM4, ZMYND8, ZNF106, ZNF148, ZNF316, ZNF326,
ZNHIT1
